Organism: Canis lupus familiaris
Source: Gene Ontology annotations
Aspect: molecular function
Evidence codes: IEA electronic annotation

Genes annotated directly (1):
- A0A8I3MFT6: enables, IEA

GO term: hydroxyisourate hydrolase activity
Catalysis of the reaction: 5-hydroxyisourate + H2O = 5-hydroxy-2-oxo-4-ureido-2,5-dihydro-1H-imidazole-5-carboxylate + H+.
Identifier: GO:0033971
Parent terms: is a hydrolase activity, acting on carbon-nitrogen (but not peptide) bonds, in cyclic amides
